hypoxanthine transport
Escherichia coli K-12, Gene Ontology annotations

The directed movement of hypoxanthine, 6-hydroxypurine, into, out of or within a cell, or between cells, by means of some agent such as a transporter or pore.

Identifier: GO:0035344
Synonyms: 6-hydroxypurine transport; hypoxanthine transmembrane transport
Parent terms: is a purine nucleobase transport
Aspect: biological process
Evidence codes: IDA direct assay; IMP mutant phenotype

Genes annotated directly (2):
- ghxP (guanine/hypoxanthine transporter GhxP): acts upstream of or within, IMP PMID:24214977
- ghxQ (guanine/hypoxanthine transporter GhxQ): acts upstream of or within, IDA PMID:24214977
